MP:0009452 abnormal synaptonemal complex
Mus musculus, Enrichr library MGI Mammalian Phenotype 2017

Set type: genes associated with a phenotype

Genes (18):
Ago4, C11ORF80, Cep63, Dmrtb1, Hormad1, Hsf1, Hsf2, Mei4, Rad21l, Rec8, Spo11, Syce1, Syce3, Tdrd9, Tdrkh, Tet1, THUMPD3-AS1, Trip13
